# aristal sensillum

Organism: Drosophila melanogaster
Source: Alliance of Genome Resources curated wild-type expression

Sensillum of the arista. There are three of these per arista, each consisting of a pair of sensory neurons surrounded by 2 sheath cells. They project into the lymph space of the arista core, where they float freely - unattached to the epidermis. These projections consist of specialized dendrites surrounded throughout their length by sheath cells and distally by an electron dense dendritic sheath. The three projections terminate at different points along the shaft.

Genes expressed here (2):
- cato (cousin of atonal): (third instar larval stage, RNA in situ) PMID:10772796
- eys (eyes shut): (adult stage, immunohistochemistry) PMID:19135896; (adult stage, immunohistochemistry) PMID:21220098; 1 more

Identifier: FBbt:00004185
Synonyms: ar; aristal sense organ
Parent terms: is a adult antennal sensillum; part of arista
